Organism: Homo sapiens
Source: Orphanet rare diseases and associated genes

Associated genes (1):
- FLI1 (Fli-1 proto-oncogene, ETS transcription factor): role in the phenotype, PMID:26285164

Disease: Jacobsen syndrome
A rare genetic disorder caused by deletions in the long arm of chromosome 11 (11q) and mainly characterized by craniofacial dysmorphism, congenital heart disease, intellectual disability, Paris Trousseau bleeding disorder, structural kidney defects and immunodeficiency.
Identifier: ORPHA:2308
Parent terms: is a Rare disorder with ptosis; is a Partial deletion of the long arm of chromosome 11 syndrome; is a Syndromic constitutional thrombocytopenia; is a Syndome with combined immunodeficiency due to thymic defect
